Organism: Mus musculus
Source: Alliance of Genome Resources disease annotations
Evidence codes: IEA electronic annotation

Associated genes (1):
- Ccdc146 (coiled-coil domain containing 146): implicated via orthology, IEA based on CCDC146 (Hsa)

Disease: spermatogenic failure 94
A spermatogenic failure characterized by multiple morphologic abnormalities of the sperm flagella and markedly reduced progressive sperm motility that has material basis in homozygous mutation in the CCDC146 gene on chromosome 7q11.23.
Identifier: DOID:0070593
Synonyms: SPGF94
Parent terms: is a autosomal recessive disease; is a spermatogenic failure
